Organism: Macaca mulatta
Source: Gene Ontology annotations
Aspect: biological process
Evidence codes: IBA biological aspect of ancestor; IEA electronic annotation

Genes annotated directly (4):
- CD86 (CD86 molecule): involved in, IEA
- LAX1: involved in, IBA
- SLAMF1: involved in, IEA
- SLC39A6 (solute carrier family 39 member 6): involved in, IEA

Further genes annotated to more specific terms (256):
A0A1D5QFT2, A0A1D5QGH4, ADA, ADAM10, ADAM17, ADGRG3, AIRE, ANXA1, AP3B1, ASCL2, ATF2, ATM, ATP11C, AXL, BAG6, BANK1, BATF, BTK, BTNL8, C3, CCL19, CCL21, CCR7, CD180, CD19,
CD1C, CD2, CD209, CD22, CD244, CD28, CD38, CD3D, CD3E, CD3G, CD4, CD40, CD40LG, CD44, CD48, CD6, CD70, CD74, CD79A, CD79B, CD80, CD81, CD84, CD8A, CDH17,
CDH26, CEBPG, CHD7, CLEC2A, CLEC2B, CLEC2D, CLEC4A, CMTM7, CORO1A, CR2, CRTAM, CTPS1, CUL4A, CXCR5, DCAF1, DCAF12, DLL1, DLL4, DNAJB9, DOCK10, DPP4, ELF4, EMP2, ENTPD7, EOMES,
EPHB2, EXOSC3, EZH2, F2RL1, F7HDN1, FADD, FCGR3, FCRL1, FCRL5, FLT3, FLT3LG, FNIP1, FOXN1, FOXP3, FYN, GAPT, GATA3, GJA1, GLI3, GPR183, GPS2, GRB2, HELLS, HSH2D, HSPD1,
ICAM1, ICOS, ICOSLG, IFNA10, IFNA13, IFNB1, IFNK, IKZF1, IKZF3, IL10, IL12B, IL21, IL2RG, IL4, IL40, IL6, INS, IRF2BP2, IRF4, IRF8, ITGAL, ITK, JAG2, KAT7, KIT,
KLRC1, KLRF1, KLRK1, KMT2A, LAT2, LCK, LCP1, LEP, LEPR, LFNG, LILRB1, LMBR1L, LOC106995851, LOC106996466, LOC693438, LOC694135, LOC694631, LOC697527, LOC709755, LOC710487, LOC710568, LOC710751, LOC711329, LOC719262, LRRC8A,
LY6D, MALT1, MAMU-E, MDK, MEN1, MFNG, MIC1, MICB, MR1, MS4A1, MSN, MTOR, MYB, NBN, NCK1, NCR3, NFIL3, NHEJ1, NLRC3, NOC4L, NOTCH2, NXPE3, PBX1, PCYT1A, PDCD5,
PDP2, PECAM1, PHB1, PHF14, PIK3CD, PIK3R1, PLCG2, PLXNA1, POU2AF1, PRDX1, PRF1, PRKCB, PRR7, PTCRA, PTK2B, PTPN6, PTPRC, RABL3, RAG1, RAG2, RASGRP1, RBX1, RELB, RHOA, RHOH,
RIPK3, RORA, RSAD2, SANBR, SEMA4A, SEMA6D, SH2D1A, SH2D2A, SHH, SLA2, SLAMF6, SLAMF7, SLAMF9, SLC39A7, SMAD3, SMC2, SMC4, SNAP23, SOS1, SOX13, SOX4, SPI1, SPN, ST3GAL1, STAT4,
STOML2, STX11, STXBP2, TAOK3, TBK1, TBX21, TGFB1, THEMIS, TMEM98, TNFSF13B, TNFSF18, TNFSF8, TOP2B, TOX, TPD52, TRAF2, TRAF3IP2, TREM2, TREML2, TYROBP, USP44, VAMP7, VAMP8, VAV1, YY1,
ZAP70, ZBTB46, ZBTB7A, ZBTB7B, ZFP36L1, ZFP36L2

GO term: lymphocyte activation
A change in morphology and behavior of a lymphocyte resulting from exposure to a specific antigen, mitogen, cytokine, chemokine, cellular ligand, or soluble factor.
Identifier: GO:0046649
Parent terms: is a leukocyte activation
Child terms with annotated genes: establishment of lymphocyte polarity (5); immunological synapse formation (4); lymphocyte activation involved in immune response (76); lymphocyte differentiation (133); natural killer cell activation (37); T cell activation (169); B cell activation (93); lymphocyte proliferation (23)
